ESX1 (ESX homeobox 1)
Homo sapiens, ChEA3 tissue library, breast

Content: genes co-expressed with the factor in samples of this tissue

Co-expressed genes (300):
IL37, HRAS, LRRC38, CIMIP2C, BTBD16, FSCN1, CGB5, OSBP2, NT5DC4, CTB-60B18.23, CTB-60B18.17, CGB8, TMEM200A, IRX4, SMOC1, RPS5, LYPD3, RP1-85D24.3, CTB-60B18.15, RP11-528M18.3, CDH19, USP9YP32, USP9YP7, DNAJB12, TRIM28,
RP11-790I12.4, USP9YP2, RBMY2TP, RP11-547M24.1, USP9YP34, AC007274.5, FBXO39, RBMY2WP, OR4X7P, UBE2M, AC009491.2, RP11-1008M1.1, ARL14, MAGEB2, FAM197Y1P, RP11-586K12.7, MVD, HOMER2P1, LHFPL7, ACOT7, GLUD1P5, WNT9A, IGHD2OR15-2A, IGHD2OR15-2B, KRTAP26-1,
KRTAP8-1, FXYD5, CCDC9B, SACK1G, TBC1D2, MRPS36P3, PLEK2, CDY10P, CGB7, HIGD1AP15, CARD11, B3GNT3, CNTNAP3P2, BMAL1, HMGCS1, OFD1P12Y, KLK9, AC010141.1, WNT7A, RP11-23A22.1, CGB1, MIA, TMEM238, RP11-340I6.11, AC069157.1,
RP11-782K4.1, ZBTB45, C19orf33, CDA, PMPCA, ELOBP3, CHMP1AP1, CTB-60B18.6, OFD1P2Y, USP9YP26, NDUFA5P5, CDY2B, DMKN, TINAGL1, MCF2, KCNN4, AC063976.1, RP5-1114G22.1, ANXA8L1, CFAP95, XKRYP1, XKRYP2, TRBV16, NTF4, TRAJ59,
HMGB3, MROH6, LRIG3, NTSR1, FOXQ1, USP9YP36, RP11-715G15.2, MAGEA5P, JOSD2, UBE2E3, SALL3, RP11-336A10.7, RP5-1125M8.3, NKX2-5, CHCHD6, ATOSB, UBAC1, MRPS2, GLRXP1, CDY8P, PMEPA1, ATP5F1D, RP11-693N9.1, OFD1P4Y, UBASH3B,
ADAM19, AVPI1, RPS6KA4, CST6, EIF5A, CALB2, NAA11, SPESP1, RP11-475I24.9, LIPK, MVK, VPS37B, INAVA, FDFT1, RP11-58O3.1, GAPDH, RP11-654F3.1, RP11-492C2.1, RP11-49I11.3, PDLIM4, MST1R, SLC20A1, GALNT14, IFNWP19, RP11-380I10.3,
PITRM1, DCP1B, PYGB, TGFA, MICALL1, HSPBP1, SDR42E1P4, GJB5, CTD-2616J11.11, RPS6KA1, SLC25A1P2, RP11-339A11.3, FLII, UQCRC1, RP11-97N10.1, SLC67A1-AS, ELOCP14, ELOCP7, ITGB4, CENPBD2P, SSNA1, FAM90A18, FAM90A19, LINGO2, CDY20P,
TSPY25P, PKM, RP11-12D5.5, QRFPR, HTR7, CLTB, RP1-85D24.1, RP6-60B16.1, ATAD3A, FPGS, AKT1S1, RUVBL2, TMEM256-PLSCR3, DRG2, YARS2, FERMT1, GDA, AK4P1, BRK1P2, FUT3, AVEN, ATP6V0E1P4, PKP3, COTL1, RTN4R,
CCNE1, PPP5C, TRAJ56, RP11-118H4.3, AC012314.1, AC012314.2, AC012314.3, AC012314.4, AC012314.5, AC012314.6, ATP5F1AP8, NCLN, GPR153, ABTB3, AHCY, PRSS12, RTKN, CCNB3, RP11-539E17.3, ECHDC1, DDIT4, LRRC8E, TNFRSF21, PLAU, CNTNAP3,
RP11-96F8.1, CHST3, RGS20, RPL35, CLMB, RP11-294J22.5, TMEM102, VASP, FANCD2P2, OR7E158P, RP4-799G3.1, OR8K4P, HNRNPA1P33, AK4P3, DPRX, RPL5P12, RBMY3AP, ANXA8, SIGMAR1, FDPS, AC009947.2, CHRM3, CARD10, BBOX1, PYGL,
XDH, TNFSF9, IGKV1OR-3, SLX9, POPDC3, LSR, MCU, OAT, PPP1R13L, NKX1-2, ENDOG, ST3GAL4, PEDS1-UBE2V1, RP11-726G23.10, SERINC2, MTND5P20, UBTD1, FAM20C, DEFB112, ENC1, MED27, PIR, NAT10, DNAJC11, AMIGO2,
CAMK2N1, KRT17, SLC16A3, LEMD1, NKX1-1, CTD-3073N11.5, AC079753.5, FAM3C2P, RNASEH1P1, EIF4A1P12, TOMM22P1, MRPS12, RP11-618K16.4, RP3-357I16.1, WNT7B, C5orf46, KRT9, HOMER3, SLC35F2, RASAL1, USP43, RBMY1D, CAPN1, PFN3, RPS16
